Organism: Homo sapiens
Source: miEAA, miRTarBase mature

microRNAs (9):
hsa-miR-10b-5p, hsa-miR-138-5p, hsa-miR-29a-3p, hsa-miR-29b-3p, hsa-miR-29c-3p, hsa-miR-421, hsa-miR-505-3p, hsa-miR-766-3p, hsa-miR-93-3p

microRNA set: PPP1R13B
